Gene list: opisthorchis
Species: Homo sapiens
Database: Harmonizome dataset GeneRIF Biological Term Annotations
Set type: biological term
Association: gene-biological term associations from literature-supported statements describing functions of genes
Measurement: association by literature curation

Genes (7):
- SOCS5 (suppressor of cytokine signaling 5)
- IL6 (interleukin 6)
- CXCL8 (C-X-C motif chemokine ligand 8)
- ANXA2 (annexin A2)
- MTA1 (metastasis associated 1)
- MTHFR (methylenetetrahydrofolate reductase)
- TLR4 (toll like receptor 4)
